# receptor clustering

Organism: Drosophila melanogaster
Source: Gene Ontology annotations
Aspect: biological process
Evidence codes: IBA biological aspect of ancestor; IMP mutant phenotype

The receptor metabolic process that results in grouping of a set of receptors at a cellular location, often to amplify the sensitivity of a signaling response.

Genes annotated directly (4):
- dlg1 (discs large 1): involved in, IBA
- Neto (Neuropilin and tolloid-like): involved in, IMP PMID:22499592
- PICK1 (Protein interacting with C kinase 1): involved in, IBA
- scrib (scribble): involved in, IBA

Further genes annotated to more specific terms (7):
Nrx-1, pod1, Fur1, Smn, Nlg1, cin, ICA69

Identifier: GO:0043113
Parent terms: is a protein localization to membrane
Child terms with annotated genes: neurotransmitter-gated ion channel clustering (6); neurexin clustering involved in presynaptic membrane assembly (1); neuroligin clustering involved in postsynaptic membrane assembly (1)
